Gene set: Hepatitis C
Species: Homo sapiens
Database: Harmonizome dataset HuGE Navigator Gene-Phenotype Associations
Description: A viral infectious disease that results_in inflammation located_in liver, has_material_basis_in Hepatitis C virus, which is transmitted_by blood from an infected person enters the body of an uninfected person. The infection has_symptom fever, has_symptom fatigue, has_symptom loss of appetite, has_symptom nausea, has_symptom vomiting, has_symptom abdominal pain, has_symptom clay-colored bowel movements, has_symptom joint pain, and has_symptom jaundice. (Human Disease Ontology, DOID_1883)
Set type: phenotype
Association: gene-phenotype associations by automated GWAS curation
Measurement: genetic association by text-mining

Genes (278):
ENPP1, FCGR2A, IFNA17, ABCA1, AR, SLC29A1, GNB3, KIR3DL1, ALDOB, CCR5, TNFSF13B, TNK2, AQP2, TRAF6, TLR6, LTBP2, KIR2DL4, SCAF1, BTLA, HCP5, LRP8, NFKBIE, IL4R, TNFSF18, TLR3,
CYP2D6, SOCS1, APOC1, FASLG, GSTM1, PTPRC, SRD5A2, IL10RA, DHX58, IL10, LILRA6, AP1B1, FCGR2B, TRPM5, ITGB3, IL2RB, IFNB1, GSTT1, IFNA14, JAG1, CD28, CD86, KIR2DL1, FGL1, APOC3,
LIPC, CDC42, NAT1, HLA-G, MMP9, CD80, ERCC2, GRAP2, TIMP1, STXBP5L, TNF, KIR2DL2, F5, ITPA, SLC26A9, NOTCH4, IFNA6, LILRA2, CYP17A1, IFNA10, KIT, SLC6A4, CXCR2, HAVCR2, HLA-DQA1,
CD81, KIR2DS5, SERPINA1, HLA-DRB1, IFNL4, CCL3L1, KIR2DS3, HLA-DQB1, CHI3L1, EIF2AK2, APOA1, SLC28A3, SOD2, PTPN22, SULT2B1, AZIN1, ICAM3, MDM2, SLC4A10, F2, CYP2B6, FCGR3A, ESR1, IFNAR2, TLR2,
IL12A, LILRA1, IL18BP, TP53, CFTR, BCL2L12, TAP1, XPC, TERT, PSMB8, MMP1, IL23A, MICA, TNFRSF1A, MYD88, PIK3CG, KIR3DL3, APOA5, CTNNB1, IFNGR1, CCR3, KIR3DS1, FN1, MTHFR, IFNA1,
IRF7, NOS2, MBL2, IL33R, CYP27B1, GHRL, VLDLR, TLR7, ICAM1, HLA-DRA, IL4, LTA, TLR1, TNFRSF4, HFE, APOC4, IRF3, STAT2, DRD2, KIR2DL5A, IFNA7, VDR, ACE, MIR196A2, SLC28A2,
IFNL2, CYP2A6, IFNA2, AP3S2, IRF9, APOC2, CHODL, IFNL3, LILRA5, CCL8, RRAS, PPIA, KIR2DS1, UGT1A7, TNFRSF18, IL18R1, APOA2, CLEC4M, HAVCR1, IRAK3, IFNA21, TRAF5, IL1B, IFNG, IL2,
IL22, KIR2DS4, APOF, IFI27, MX1, ICOS, IL6, KIR2DL5B, TRAM1, OAS1, KIR2DL3, IFNAR1, TSG101, ICAM5, STAT1, SERPINE1, APOB, LDLR, HLA-C, CTLA4, MX2, KIR2DP1, RNASEL, RIGI, SAMHD1,
TLR9, CCL2, LILRA3, INPP5D, KIR2DS2, NFKB1, MMP3, TAP2, SOCS3, HABP2, TIMP2, STAT5A, IFNLR1, TLR4, STAT4, IKBKB, IFNA8, IFNL1, AGT, TNFSF4, LAG3, CD209, CLDN1, EPHX1, ALDH2,
STAT3, DPYD, IDO1, IL12B, DEGS1, HTR1A, CD4, IL10RB, CYP2E1, CD180, TNFRSF10A, TICAM1, IRF1, TAPBP, PIK3CB, PIK3CA, HLA-DRB3, COMT, PNPLA3, KIR3DL2, TGFB1, EGFR, ICAM4, BMP8B, EGF,
SIGIRR, LILRA4, CABIN1, HLA-DRB5, PRL, FAS, CD34, IL12RB1, SP110, HLA-DPB1, HLA-A, APOE, ACKR1, APOBEC1, IFNW1, ADA, TBK1, IFNA5, CCL5, PTGS2, CETP, SCARB1, FCGR3B, TANK, IFITM1,
HLA-B, TLR5, CHUK
